GO term: mitochondrial translation
Species: Candida albicans SC5314
Database: Gene Ontology annotations
Description: The chemical reactions and pathways resulting in the formation of a protein in a mitochondrion. This is a ribosome-mediated process in which the information in messenger RNA (mRNA) is used to specify the sequence of amino acids in the protein; the mitochondrion has its own ribosomes and transfer RNAs, and uses a genetic code that differs from the nuclear code.
Identifier: GO:0032543
Synonyms: mitochondrial protein anabolism; mitochondrial protein biosynthesis; mitochondrial protein formation; mitochondrial protein synthesis; mitochondrial protein translation
Parent terms: is a translation; part of mitochondrial gene expression
Child terms with annotated genes: mitochondrial translational initiation (3); mitochondrial translational elongation (32); mitochondrial translational termination (1); tRNA aminoacylation for mitochondrial protein translation (6)
Aspect: biological process
Evidence codes: IBA biological aspect of ancestor; IEA electronic annotation; ISO sequence orthology

Genes annotated directly (2):
- RRNS: acts upstream of or within, ISO PMID:15449175
- RRNL: acts upstream of or within, ISO PMID:15449175

Genes annotated directly: acts upstream of or within, IEA (6):
- CAALFM_C602460CA (uncharacterized protein)
- CAALFM_C111880WA (mitochondrial 54S ribosomal protein mL43)
- ACO2 (aconitate hydratase)
- CAALFM_C112610WA (mitochondrial 54S ribosomal protein mL57)
- CAALFM_C108520CA (mitochondrial 54S ribosomal protein mL40)
- CAALFM_C103280WA (mitochondrial 37S ribosomal protein mS35)

Genes annotated directly: involved in, IBA (14):
CAALFM_C101530CA NAM2 CAALFM_C105610WA MEF2 CAALFM_C300450CA CAALFM_C503290CA HTS1 CAALFM_CR07320CA MRPL36 MRP20 CAALFM_C504710WA CAALFM_C201030WA CAALFM_CR03400WA CAALFM_C205300CA

Further genes annotated to more specific terms (42):
- CAALFM_C105400CA (uncharacterized protein)
- CAALFM_C113060CA (uncharacterized protein)
- CAALFM_C204790CA (mitochondrial 37S ribosomal protein bS1m)
- CAALFM_C600390WA (putative serine--tRNA ligase)
- CAALFM_C601050WA (tyrosine--tRNA ligase)
- GRS1 (glycine--tRNA ligase)
- IFM1 (translation initiation factor 2)
- MRP21
- MSK1 (lysine--tRNA ligase)
- MST1 (threonine--tRNA ligase)
- MSW1 (tryptophan--tRNA ligase)
- tA(UGC)3mt
- tC(GCA)3mt
- tD(GUC)8mt
- tE(UUC)8mt
- tE(UUC)9mt
- tF(GAA)6mt
- tG(UCC)3mt
- tH(GUG)4mt
- tH(GUG)5mt
- tI(GAU)1mt
- tK(UUU)6mt
- tK(UUU)7mt
- tL(UAA)6mt
- tL(UAA)7mt
- tL(UAG)1mt
- tM(CAU)5mt
- tM(CAU)6mt
- tN(GUU)5mt
- tP(UGG)6mt
- tQ(UUG)6mt
- tR(ACG)3mt
- tR(UCU)6mt
- tS(GCU)3mt
- tS(UGA)4mt
- tT(UGU)3mt
- tT(UGU)4mt
- TUF1 (translation elongation factor Tu)
- tV(UAC)2mt
- tW(UCA)1mt
- tY(GUA)5mt
- tY(GUA)6mt
